Gene set: Decanoyl-CoA (n-C10:0CoA)
Species: Homo sapiens
Database: Harmonizome dataset HMDB Metabolites of Enzymes
Link: http://www.hmdb.ca/metabolites/HMDB06404
Set type: metabolite
Association: protein-metabolite associations by manual literature curation
Measurement: association by literature curation

Genes (101):
AASDH ACAA1 ACAA2 ACAD10 ACAD11 ACAD8 ACAD9 ACADL ACADM ACADS ACADSB ACADVL ACBD3 ACBD4 ACBD5 ACBD6 ACBD7 ACOT1 ACOT11 ACOT2 ACOT4 ACOT7 ACOT8 ACOT9 ACOX1
ACOX2 ACOX3 ACOXL ACSBG1 ACSBG2 ACSF2 ACSF3 ACSL1 ACSL3 ACSL4 ACSL5 ACSL6 ACSM1 ACSM2A ACSM2B ACSM3 ACSM4 ACSM5 ACSM6 AGPAT1 AGPAT2 AGPAT3 AGPAT4 AGPAT5 ALDH6A1
AWAT1 AWAT2 BAAT BCKDHA BCKDHB BRD1 DBI DBT DGAT1 DGAT2 DGAT2L6 ECI2 FABP2 FABP3 FAR1 FAR2 GCDH GLYAT GLYATL1 GLYATL2 GNPAT GPAM GPAT2 GPAT3 GPAT4
HADHA HADHB IVD LCLAT1 LIPC LPCAT1 LPCAT3 LPCAT4 MECR MOGAT1 MOGAT2 MOGAT3 NUDT7 PECR PPARA PPARD PPARG SCD SLC27A1 SLC27A2 SLC27A3 SLC27A4 SLC27A5 SOAT1 SOAT2
TRMO
